Organism: Macaca mulatta
Source: Gene Ontology annotations
Aspect: cellular component
Further genes annotated only to more specific terms: 914
Evidence codes: IBA biological aspect of ancestor; IEA electronic annotation; ISS sequence or structural similarity

Genes annotated directly (6):
- CIP2A (cellular inhibitor of PP2A): is active in, IBA; IEA
- ELOF1 (elongation factor 1): is active in, IEA
- EZH2 (enhancer of zeste 2 polycomb repressive complex 2 subunit): is active in, IEA
- INTS15 (integrator complex subunit 15): is active in, IEA
- KAT8 (lysine acetyltransferase 8): located in, IEA | is active in, IEA
- SPO11 (SPO11 initiator of meiotic double strand breaks): located in, IEA | is active in, IEA

Genes annotated directly: located in, IEA (317):
A0A5F7ZRK6, ACTR8, ADNP, ADPRS, APLF, ASB7, ASH1L, ATRX, AURKB, BANF1, BAP1, BOD1, BOD1L1, BOP1, BRCA2, BRD2, BRIX1, BYSL, C7H14orf39, CARM1, CBX6, CBX8, CCDC137, CCDC86, CDCA2,
CDYL, CENPB, CENPE, CENPH, CGAS, CHD1L, CITED1, CLOCK, CNTD1, DDB2, DDX18, DDX21, DDX27, DMAP1, DNMT3A, DNTTIP1, DTL, DYNLL1, EBNA1BP2, EHMT1, EHMT2, EID3, ERCC4, ERCC5, ERCC8,
ESCO1, ESCO2, F6PS34, F6SX23, F6W2A6, F7C6W4, F7GGJ1, FAM9B, FBH1, FBXO11, FH, FSAF1, GINS1, GINS3, GINS4, GLYR1, GNL3, GRWD1, GTF2B, H1-0, H1-2, H2AB3, H2AC1, H2AC12, H2AC13,
H2AC14, H2AC16, H2AC20, H2AC21, H2AC25, H2AC6, H2AC7, H2AC8, H2AJ, H2AX, H2AZ1, H2AZ2, H2BC1, H2BC10, H2BC11, H2BC12, H2BC14, H2BC15, H2BC17, H2BC18, H2BC26, H2BC5, H2BC9, H2BK1, H3-3B,
H3-4, H3Y1, HASPIN, HDAC3, HDAC8, HELB, HELQ, HMCES, HMG20B, HMGA1, HMGB1, HMGB2, HMGB3, HMGB4, HORMAD1, HORMAD2, HPF1, HSF2BP, HSF5, HTATSF1, IL33, INCENP, INO80, INTS7, INTS8,
JADE1, KAT7, KDM1A, KDM1B, KDM2B, KMT2E, KMT5A, KMT5B, KMT5C, LLPH, LOC114669758, LOC114678803, LOC115945174, LOC115945175, LOC115945177, LOC693887, LOC693939, LOC701962, LOC703593, LOC710748, LOC714001, LOXL2, MACROH2A1, MACROH2A2, MBD1,
MBD2, MBD3, MBD5, MCM2, MCM3, MCM3AP, MCM4, MCM5, MCM6, MCM7, MCM8, MCM9, MCMDC2, MCRS1, MEI4, MEIOB, MKI67, MLH1, MMS22L, MPHOSPH10, MPHOSPH8, MSH2, MSH4, MSH6, MSL2,
MYCL, NCAPD2, NCAPG, NCAPH, NEIL1, NEIL3, NELFE, NFAT5, NIFK, NOC2L, NOL6, NONO, NR3C1, NSD1, NSD2, NSD3, NSMCE4A, NUCLEOLIN, OARD1, PARP1, PARP2, PARP3, PAXIP1, PBRM1, PES1,
PHF14, POGZ, POLQ, POLR1A, POLR1B, POLR2A, PRDM9, PRM1, PRP4K, PRR19, PUM3, PWP1, RAD1, RAD17, RAD18, RAD21, RAD21L1, RAD51, RBBP6, RBBP8, RBM19, RCC1, RCCD1, REC114, RFC3,
RNF138, RNF169, RNF2, RNF8, RPF2, SAMHD1, SELENOO, SETD1A, SETD1B, SETD5, SETDB1, SETDB2, SETMAR, SETX, SHLD1, SHOC1, SIN3A, SIRT2, SLF1, SMARCA2, SMARCAD1, SMC1A, SMC1B, SMC2, SMC3,
SMC4, SMC5, SMC6, SMCHD1, SPATA22, SPOCD1, SPRTN, SRPK1, SRPK2, SSRP1, STAG1, STAG2, STAG3, STT3A, SUPT16H, SURF6, SUV39H1, SYCE1, SYCE3, SYCP1, SYCP2, SYCP2L, TADA2A, TEP1, TERF2IP,
TET1, TET2, TET3, TEX11, TEX12, TGM2, TNP1, TONSL, TOP1, TOP1MT, TOP3A, TOPBP1, TP53TG5, TRAIP, TRIM37, UBAP2, UBAP2L, UBQLN4, UBR2, UHRF2, USP37, USP7, UTP4, UTP6, WAPL,
XPC, XRCC1, XRCC4, XRCC5, XRCC6, ZBTB38, ZBTB4, ZBTB48, ZC3H4, ZEB2, ZMYND11, ZMYND8, ZNF410, ZNF618, ZNF768, ZNF830, ZRANB3

Genes annotated directly: located in, IEA | is active in, IBA (4):
- ATR (ATR serine/threonine kinase)
- RECQL5 (RecQ like helicase 5)
- SETD2 (SET domain containing 2, histone lysine methyltransferase)
- SETD7 (SET domain containing 7, histone lysine methyltransferase)

Genes annotated directly: located in, IEA; ISS (7):
- BRCA1 (BRCA1 DNA repair associated)
- KHDC3L (KH domain containing 3 like, subcortical maternal complex member)
- MDC1 (mediator of DNA damage checkpoint 1)
- MYC (MYC proto-oncogene, bHLH transcription factor)
- PPP1R10 (protein phosphatase 1 regulatory subunit 10)
- PRM2 (protamine 2)
- TNP2 (transition protein 2)

Genes annotated directly: is active in, IBA | located in, IEA (5):
- RRP1B (ribosomal RNA processing 1B)
- RRP1 (ribosomal RNA processing 1)
- RHNO1 (RAD9-HUS1-RAD1 interacting nuclear orphan 1)
- HP1BP3 (heterochromatin protein 1 binding protein 3)
- UVSSA (UV stimulated scaffold protein A)

Genes annotated directly: is active in, IBA (8):
- ATM (ATM serine/threonine kinase)
- BLM (BLM RecQ like helicase)
- EPOP (elongin BC and polycomb repressive complex 2 associated protein)
- RECQL (RecQ like helicase)
- TOP2A (DNA topoisomerase II alpha)
- TOP2B (DNA topoisomerase II beta)
- TRIP13 (thyroid hormone receptor interactor 13)
- WRN (WRN RecQ like helicase)

GO term: chromosome
A structure composed of a very long molecule of DNA and associated proteins (e.g. histones) that carries hereditary information.
Identifier: GO:0005694
Parent terms: is a intracellular membraneless organelle
Child terms with annotated genes: nuclear chromosome (205); mitochondrial chromosome (2); chromatin (729); condensed chromosome (246); condensin complex (8); sex chromosome (25); origin recognition complex (8); replication fork (71); polytene chromosome (1); cohesin complex (11); autosome (3); Rad17 RFC-like complex (5); Ctf18 RFC-like complex (7); Elg1 RFC-like complex (3); RecQ family helicase-topoisomerase III complex (4); site of DNA damage (126); chromosomal region (317)
